Organism: Mus musculus
Source: MSigDB 2026.2.Mm, Mammalian Phenotype Ontology

Members (12):
- Mmut (methylmalonyl-Coenzyme A mutase)
- Sod2 (superoxide dismutase 2, mitochondrial)
- Pdx1 (pancreatic and duodenal homeobox 1)
- Cltrn (collectrin, amino acid transport regulator)
- Ak1 (adenylate kinase 1)
- Cluh (clustered mitochondria homolog)
- Slc41a1 (solute carrier family 41, member 1)
- Csl (citrate synthase like)
- Gpt2 (glutamic pyruvate transaminase (alanine aminotransferase) 2)
- Park7 (Parkinson disease (autosomal recessive, early onset) 7)
- Mterf2 (mitochondrial transcription termination factor 2)
- Apoe (apolipoprotein E)

Set: MP_ABNORMAL_TRICARBOXYLIC_ACID_CYCLE
any anomaly in the universal metabolic pathway in which the acetyl group of acetyl coenzyme A is effectively oxidized to two CO2 and four pairs of electrons are transferred to coenzymes; the acetyl group combines with oxaloacetate to form citrate, which undergoes successive transformations to isocitrate, 2-oxoglutarate, succinyl-CoA, succinate, fumarate, malate, and oxaloacetate again, thus completing the cycle
Exact source: MP:0010958
